Organism: Homo sapiens
Source: miEAA, miRBase Seed family mature

microRNAs (1):
hsa-miR-6806-5p

microRNA set: GUAGGCA
